syndromic
Homo sapiens, Harmonizome dataset GeneRIF Biological Term Annotations

Set type: biological term
Association: gene-biological term associations from literature-supported statements describing functions of genes
Measurement: association by literature curation

Genes (69):
- AHDC1 (AT-hook DNA binding motif containing 1)
- ALK (ALK receptor tyrosine kinase)
- ARHGEF9 (Cdc42 guanine nucleotide exchange factor 9)
- ARPP21 (cAMP regulated phosphoprotein 21)
- ARX (aristaless related homeobox)
- ASPH (aspartate beta-hydroxylase)
- BBS2 (Bardet-Biedl syndrome 2)
- BDNF (brain derived neurotrophic factor)
- C12orf57 (chromosome 12 open reading frame 57)
- CCDC22 (CCC complex scaffolding subunit CCDC22)
- CEP290 (centrosomal protein 290)
- CHM (CHM Rab escort protein)
- CLASP2 (cytoplasmic linker associated protein 2)
- CREB1 (cAMP responsive element binding protein 1)
- DDC (dopa decarboxylase)
- DEAF1 (DEAF1 transcription factor)
- DOCK7 (dedicator of cytokinesis 7)
- DYRK1A (dual specificity tyrosine phosphorylation regulated kinase 1A)
- EDA (ectodysplasin A)
- EFTUD2 (elongation factor Tu GTP binding domain containing 2)
- FBXW4 (F-box and WD repeat domain containing 4)
- FGF3 (fibroblast growth factor 3)
- FGFR2 (fibroblast growth factor receptor 2)
- FH (fumarate hydratase)
- FOXP3 (forkhead box P3)
- G6PC3 (glucose-6-phosphatase catalytic subunit 3)
- GJB2 (gap junction protein beta 2)
- GJB6 (gap junction protein beta 6)
- GJC3 (gap junction protein gamma 3)
- HDAC8 (histone deacetylase 8)
- HNF1B (HNF1 homeobox B)
- IQSEC2 (IQ motif and Sec7 domain ArfGEF 2)
- IRF6 (interferon regulatory factor 6)
- KCNJ5 (potassium inwardly rectifying channel subfamily J member 5)
- LHX3 (LIM homeobox 3)
- MFRP (membrane frizzled-related protein)
- MT-TS2 (mitochondrially encoded tRNA serine 2 (AGU/C))
- MYCN (MYCN proto-oncogene, bHLH transcription factor)
- NEUROG1 (neurogenin 1)
- NKX2-1 (NK2 homeobox 1)
- NRG3 (neuregulin 3)
- PACS1 (phosphofurin acidic cluster sorting protein 1)
- PAX2 (paired box 2)
- PHOX2B (paired like homeobox 2B)
- POLG (DNA polymerase gamma, catalytic subunit)
- PRKAR1A (protein kinase cAMP-dependent type I regulatory subunit alpha)
- PRPS1 (phosphoribosyl pyrophosphate synthetase 1)
- PTCH1 (patched 1)
- PTPN11 (protein tyrosine phosphatase non-receptor type 11)
- RBM10 (RNA binding motif protein 10)
- RBM28 (RNA binding motif protein 28)
- RET (ret proto-oncogene)
- SDHC (succinate dehydrogenase complex subunit C)
- SEMA3A (semaphorin 3A)
- SLC6A4 (solute carrier family 6 member 4)
- SMAD3 (SMAD family member 3)
- SOBP (sine oculis binding protein homolog)
- SPINT2 (serine peptidase inhibitor, Kunitz type 2)
- TFAP2B (transcription factor AP-2 beta)
- TGFA (transforming growth factor alpha)
- TGFB1 (transforming growth factor beta 1)
- TGFB2 (transforming growth factor beta 2)
- TP63 (tumor protein p63)
- TRAPPC9 (trafficking protein particle complex subunit 9)
- TUSC3 (tumor suppressor candidate 3)
- TWIST1 (twist family bHLH transcription factor 1)
- WNT10A (Wnt family member 10A)
- YAP1 (Yes1 associated transcriptional regulator)
- ZEB2 (zinc finger E-box binding homeobox 2)
